Organism: Mus musculus
Source: miEAA, miRTarBase mature

microRNAs (14):
mmu-miR-10a-5p mmu-miR-10b-5p mmu-miR-1195 mmu-miR-1199-5p mmu-miR-1896 mmu-miR-3089-5p mmu-miR-339-5p mmu-miR-363-5p mmu-miR-431-5p mmu-miR-5135 mmu-miR-665-3p mmu-miR-669e-5p mmu-miR-706 mmu-miR-804

microRNA set: Rfxank
